GO term: primary cell septum
Species: Saccharomyces cerevisiae S288C
Database: Gene Ontology annotations
Description: A cell septum that forms following nuclear division.
Identifier: GO:0000936
Parent terms: is a division septum
Aspect: cellular component
Evidence codes: IDA direct assay

Genes annotated directly (1):
- GAS1 (1,3-beta-glucanosyltransferase GAS1): located in, IDA PMID:19793924
